Gynecomastia
Homo sapiens, Enrichr library Jensen DISEASES

Set type: genes associated with a disease
Resource: http://diseases.jensenlab.org/

Genes (13):
- PRL (prolactin)
- SRY (sex determining region Y)
- SHBG (sex hormone binding globulin)
- DMXL2 (Dmx like 2)
- HSD17B3 (hydroxysteroid 17-beta dehydrogenase 3)
- HSA-MIR-493-5P
- TMOD3 (tropomodulin 3)
- PHF6 (PHD finger protein 6)
- GNRH1 (gonadotropin releasing hormone 1)
- KLK3 (kallikrein related peptidase 3)
- CGNL1 (cingulin like 1)
- POMC (proopiomelanocortin)
- AR (androgen receptor)
